Organism: Candida albicans SC5314
Source: Candida Genome Database phenotype annotations

Genes whose perturbation gives this phenotype (7):
- CTF1 (Ctf1p): null, homozygous diploid, classical genetics PMID:19700635
- CAALFM_C502920WA (uncharacterized protein): null, homozygous diploid, classical genetics PMID:19289605
- CAALFM_C704310CA (uncharacterized protein): null, homozygous diploid, classical genetics PMID:19289605
- FOX2 (bifunctional hydroxyacyl-CoA dehydrogenase/enoyl-CoA hydratase): null, homozygous diploid, classical genetics PMID:17158734
- ICL1 (isocitrate lyase 1): null, homozygous diploid, classical genetics PMID:17158734; null, homozygous diploid, classical genetics PMID:11452311
- CAALFM_CR04870CA (uncharacterized protein): null, homozygous diploid, classical genetics PMID:19289605
- PEX5 (Pex5p): null, homozygous diploid, classical genetics PMID:16963628

Phenotype: utilization of carbon source: absent (oleic acid)
Parent terms: is a utilization of carbon source: absent
